Relations of Homo sapiens CNGA2 in curated interaction databases, through Pathway Commons

CNGA2 interacts with CALM1 (HPRD) [PMID 12626507]; CALM2 (HPRD) [PMID 12626507]; CALM3 (HPRD) [PMID 12626507]; NHERF1 (HPRD) [PMID 14604981].